PMC3208628__F5
Homo sapiens, Harmonizome dataset PFOCR Pathway Figure Associations 2024

Integrated Transcriptome and Binding Sites Analysis Implicates E2F in the Regulation of Self-Renewal in Human Pluripotent Stem Cells (Pathway Figure Optical Character Recognition, )

Study: PMC3208628
Link: https://pfocr.wikipathways.org/figures/PMC3208628__F5.html
Set type: pathway
Association: protein-pathway associations extracted from figures in published literature
Measurement: association by literature curation

Genes (29):
- MAPK7 (mitogen-activated protein kinase 7)
- CTNNB1 (catenin beta 1)
- SMARCD2 (SWI/SNF related BAF chromatin remodeling complex subunit D2)
- HLTF (helicase like transcription factor)
- NRF1 (nuclear respiratory factor 1)
- APC (APC regulator of Wnt signaling pathway)
- PCDH10 (protocadherin 10)
- FGFR1 (fibroblast growth factor receptor 1)
- MAPK1 (mitogen-activated protein kinase 1)
- GNA11 (G protein subunit alpha 11)
- FGFR2 (fibroblast growth factor receptor 2)
- FGFR4 (fibroblast growth factor receptor 4)
- GNG4 (G protein subunit gamma 4)
- HELLS (helicase, lymphoid specific)
- MAP3K7 (mitogen-activated protein kinase kinase kinase 7)
- GNAQ (G protein subunit alpha q)
- YWHAE (tyrosine 3-monooxygenase/tryptophan 5-monooxygenase activation protein epsilon)
- LRP6 (LDL receptor related protein 6)
- PRKCZ (protein kinase C zeta)
- NANOG (Nanog homeobox)
- SMARCE1 (SWI/SNF related BAF chromatin remodeling complex subunit E1)
- SMARCD1 (SWI/SNF related BAF chromatin remodeling complex subunit D1)
- RRAS (RAS related)
- PCDH19 (protocadherin 19)
- SOX2 (SRY-box transcription factor 2)
- CELSR2 (cadherin EGF LAG seven-pass G-type receptor 2)
- FRZB (frizzled related protein)
- RAC1 (Rac family small GTPase 1)
- RHOQ (ras homolog family member Q)
